GO term: rough endoplasmic reticulum cisterna
Species: Rattus norvegicus
Database: Gene Ontology annotations
Description: A subcompartment of the rough endoplasmic reticulum consisting of lumenal expansion into a flattened, disc-shaped cavity.
Identifier: GO:0120083
Parent terms: is a cellular anatomical structure; part of rough endoplasmic reticulum; part of endoplasmic reticulum cisternal network
Aspect: cellular component
Evidence codes: IDA direct assay

Genes annotated directly (1):
- Pgam1 (phosphoglycerate mutase 1): located in, IDA PMID:1314249
